# severe nonproliferative diabetic retinopathy

Organism: Mus musculus
Source: Alliance of Genome Resources disease annotations
Evidence codes: TAS traceable author statement

Associated genes (1):
- Pdgfrb (platelet derived growth factor receptor, beta polypeptide): implicated, TAS (Pdgfrb<redeye>) PMID:23633653

Identifier: DOID:8946
Synonyms: high risk non proliferative diabetic retinopathy; severe NPDR
Parent terms: is a background diabetic retinopathy
